rhinitis
Rattus norvegicus, Rat Genome Database disease ontology annotations

A upper respiratory infectious disease which involves irritation and inflammation of the mucous membrane of the nose due to viruses, bacteria or irritants. The inflammation results in generation of excessive amounts of mucus leading to runny nose, as well as nasal congestion and post-nasal drip.

Identifier: DOID:4483
Synonyms: nasal catarrh; rhinitides; runny nose
Parent terms: is a nasal cavity disease; is a Inflammation; is a Respiratory Tract Infections
Child terms with annotated genes: allergic rhinitis (132); chronic rhinitis (3); Rhinosinusitis (54)
Evidence codes: IEP expression pattern; ISO sequence orthology

Genes annotated directly (89):
- Muc5ac (mucin 5AC, oligomeric mucus/gel-forming): IEP PMID:20696593; ISO PMID:15715404
- Cat (catalase): treatment, ISO PMID:21541033
- Opa1 (OPA1, mitochondrial dynamin like GTPase): IEP PMID:28146064
- Tlr7 (toll-like receptor 7): sexual dimorphism, ISO PMID:18682521
- Pik3cd (phosphatidylinositol-4,5-bisphosphate 3-kinase, catalytic subunit delta): ISO from ClinVar PMID:25741868
- Ctla4 (cytotoxic T-lymphocyte-associated protein 4): ISO PMID:17625281
- Vip (vasoactive intestinal peptide): ISO from CTD PMID:12746121
- Mif (macrophage migration inhibitory factor): ISO PMID:15922619 | severity, ISO PMID:15053202
- Ccl24 (C-C motif chemokine ligand 24): ISO PMID:15580493; ISO PMID:17982926
- Ccl22 (C-C motif chemokine ligand 22): ISO PMID:17517104
- Vegfa (vascular endothelial growth factor A): ISO PMID:19178538
- Tlr8 (toll-like receptor 8): sexual dimorphism, ISO PMID:18682521
- Il13 (interleukin 13): IEP PMID:20696593; ISO PMID:16120094 | disease progression, ISO PMID:17088137 | susceptibility, ISO PMID:20358028; ISO PMID:20484924
- Il4r (interleukin 4 receptor): ISO PMID:15564773
- Il23r (interleukin 23 receptor): susceptibility, ISO PMID:23696856
- Cysltr2 (cysteinyl leukotriene receptor 2): ISO PMID:16689996
- Fis1 (fission, mitochondrial 1): IEP PMID:28146064
- Ccl7 (C-C motif chemokine ligand 7): ISO PMID:17982926
- Tlr6 (toll-like receptor 6): ISO PMID:20815312
- Hnmt (histamine N-methyltransferase): ISO from CTD PMID:17651147
- C3ar1 (complement C3a receptor 1): severity, ISO PMID:18538384
- Cxcl6 (C-X-C motif chemokine ligand 6): ISO PMID:20659080
- Il13ra2 (interleukin 13 receptor subunit alpha 2): ISO PMID:17088137
- Ccl11 (C-C motif chemokine ligand 11): IEP PMID:16765544; ISO PMID:17999785 | severity, ISO PMID:16120080
- C3 (complement C3): IEP PMID:17345707; ISO PMID:20109314
- Ccl17 (C-C motif chemokine ligand 17): ISO PMID:17517104
- Cftr (CF transmembrane conductance regulator): ISO from CTD PMID:16083808
- Tbxa2r (thromboxane A2 receptor): ISO from CTD PMID:12167471
- Ccl4 (C-C motif chemokine ligand 4): ISO PMID:19786211
- Mbl2 (mannose binding lectin 2): susceptibility, ISO PMID:18831943
- Mfn1 (mitofusin 1): IEP PMID:28146064
- Ang (angiogenin): ISO PMID:19178538
- Adam33 (ADAM metallopeptidase domain 33): susceptibility, ISO PMID:15298558; ISO PMID:18778489
- Cx3cl1 (C-X3-C motif chemokine ligand 1): ISO PMID:14657873
- Il15 (interleukin 15): ISO PMID:16750998
- Nos2 (nitric oxide synthase 2): ISO PMID:18254476
- Fcer1a (Fc epsilon receptor Ia): ISO PMID:20650300
- Lep (leptin): ISO PMID:19860581
- Il4 (interleukin 4): IEP PMID:18826099; ISO from CTD PMID:19672097; ISO PMID:21208219
- Il22 (interleukin 22): severity, ISO PMID:21535180
- Bdnf (brain-derived neurotrophic factor): IEP PMID:20464992 | susceptibility, ISO PMID:21723144
- Il1b (interleukin 1 beta): IEP PMID:20490816; ISO PMID:10224452 | susceptibility, ISO PMID:14533660
- Plau (plasminogen activator, urokinase): ISO PMID:21339035
- Scgb3a2 (secretoglobin, family 3A, member 2): ISO PMID:17218572; ISO PMID:21385388
- C5ar1 (complement C5a receptor 1): ISO PMID:18538384
- Il21 (interleukin 21): ISO PMID:17982108
- Cd28 (Cd28 molecule): ISO PMID:21356099
- Cdc42 (cell division cycle 42): ISO PMID:19432938
- Ntrk1 (neurotrophic receptor tyrosine kinase 1): ISO PMID:18647313
- Il2 (interleukin 2): susceptibility, ISO PMID:16333313
- Sftpd (surfactant protein D): susceptibility, ISO PMID:19493231
- Bdkrb2 (bradykinin receptor B2): ISO PMID:11149999; ISO PMID:1890650
- Tap1 (transporter 1, ATP binding cassette subfamily B member): susceptibility, ISO PMID:17982230
- Ccl19 (C-C motif chemokine ligand 19): ISO PMID:17947663
- Casp1 (caspase 1): ISO PMID:12396474; ISO PMID:20974310
- Cyp2d4 (cytochrome P450, family 2, subfamily d, polypeptide 4): ISO PMID:20088379
- Ptgdr2 (prostaglandin D2 receptor 2): ISO PMID:19230460; ISO PMID:19608418
- Crhr1 (corticotropin releasing hormone receptor 1): ISO PMID:17597629
- Ccr3 (C-C motif chemokine receptor 3): IEP PMID:20696593; ISO PMID:17135764; ISO PMID:17156343
- Ngfr (nerve growth factor receptor): ISO PMID:18647313
- Npy (neuropeptide Y): ISO from CTD PMID:12746121
- Il18 (interleukin 18): ISO PMID:17305282; ISO PMID:17323858 | disease progression, ISO PMID:15934281
- Tnf (tumor necrosis factor): IEP PMID:20696593; ISO PMID:15120189
- RT1-Bb (RT1 class II, locus Bb): susceptibility, ISO PMID:14990915
- Il16 (interleukin 16): ISO PMID:18254318; ISO PMID:19295235
- Il9 (interleukin 9): ISO PMID:20525149
- Il17a (interleukin 17A): ISO PMID:19927541; ISO PMID:20506642
- Ccl26 (C-C motif chemokine ligand 26): ISO PMID:15580493; ISO PMID:24989688
- Cysltr1 (cysteinyl leukotriene receptor 1): ISO PMID:15379985; ISO PMID:16689996; ISO PMID:17627772; 1 more
- Il27ra (interleukin 27 receptor subunit alpha): ISO PMID:19354069
- RT1-Ba (RT1 class II, locus Ba): susceptibility, ISO PMID:14990915
- Hrh1 (histamine receptor H 1): ISO from CTD PMID:12167471
- Dnah11 (dynein, axonemal, heavy chain 11): ISO from ClinVar PMID:25741868
- Crhr2 (corticotropin releasing hormone receptor 2): ISO PMID:17597629
- Cd14 (CD14 molecule): resistance, ISO PMID:16950285 | susceptibility, ISO PMID:20109306
- Ms4a2 (membrane spanning 4-domains A2): ISO PMID:15480314
- Nod1 (nucleotide-binding oligomerization domain containing 1): ISO PMID:20384614
- Serpine1 (serpin family E member 1): susceptibility, ISO PMID:19063817
- Cd80 (Cd80 molecule): ISO PMID:21108691
- Tlr2 (toll-like receptor 2): ISO PMID:18219831 | susceptibility, ISO PMID:19763595
- Nod2 (nucleotide-binding oligomerization domain containing 2): susceptibility, ISO PMID:12704363
- Ccl1 (C-C motif chemokine ligand 1): ISO PMID:17982926
- Il1rn (interleukin 1 receptor antagonist): ISO PMID:10224452; ISO PMID:15178892 | susceptibility, ISO PMID:14533660
- Il5 (interleukin 5): ISO PMID:11884474
- Tgfb1 (transforming growth factor, beta 1): ISO PMID:18423831
- Bdkrb1 (bradykinin receptor B1): ISO PMID:12165532
- Ngf (nerve growth factor): ISO PMID:10224365; ISO PMID:19958603
- Ccr2 (C-C motif chemokine receptor 2): susceptibility, ISO PMID:17135764
- Hdc (histidine decarboxylase): IEP PMID:15054596; ISO PMID:20608921

Shown not to apply (3):
- Hnmt : no association, ISO PMID:17651147
- Tap1 : no association, ISO PMID:12018331
- Tlr2 : no association, ISO PMID:19128592

Further genes annotated to more specific terms (128):
Prkg1 Chia Nr3c1 Tlr3 Tns1 Col2a1 Pparg Adamts18 Adipoq Icam1 Trpa1 Dnah5 Cyp24a1 Ocln Grin2b Cma1 Irak4 Lpp Cyp2c6 Cxcr1 Alox5 Il1a Npsr1 Cdhr3 Il10
Anxa1 Egr1 Ctcf Fga Adnp Ccl20 F2 Tlr9 Mir19a Ppp2r5d Asxl2 Ighe C4a Scn2a Gjb2 Asxl3 Emsy Pon1 Itgb2 Ptgds Scgb1a1 Chit1 Setbp1 Ccr5 Rora
Muc1<em1Cgen> Xpc Gata2 Bcl2 Alb Ccl2 Cd86 Muc1 Ltc4s Cxcr2 Oxr1 Abca4 Glcci1 Il1rl1 Hgf Ifngr1 Flg Csta Stxbp1 Il1r1 Crlf2 Prdx6 Nlrc4 Tnc Cd8a
Clec16a Ptgs1 Mmp2 Il3 Tlr4 Il12rb1 F2rl1 Cldn3 Cd40lg Tslp Andpro Tlr5 Gria1 Prkra Dyrk1a Papss1 Ifng Prnp Ccl5 Il6 Il25 RT1-M3-1 Igf1 Hmox1 Il17f
Nos3 Alox5ap Edn1 Pcdh1 Pstpip1 Rnase3 Wdr36 Apoa4 Spink5 Cd40 Gria2 Abcb1a Prg2 Kdr Mmp9 Ldlr Gsto1 Cyp27b1 Il22ra1 Ghsr Tnfrsf13b Ptgs2 Ercc1 Cldn7 Mrc1
Fcgr3a Gstp1 Tacr1
